# Acrodysostosis

Organism: Homo sapiens
Source: Enrichr library Rare Diseases AutoRIF ARCHS4 Predictions
Set type: genes associated with a disease
Resource: https://amp.pharm.mssm.edu/geneshot/

Genes (200):
ABCD1, ABR, ACADVL, ACO2, ACVR1B, ADIPOR2, AGAP3, AGPAT3, AKT1, ALDH4A1, ANAPC2, ANXA11, AP1B1, APH1A, ARAP1, ARF3, ARHGAP35, ARHGEF11, ARL8A, ATN1, ATP1A1, ATP2A2, ATRN, ATXN7L3, BAG6,
BCL3, BLTP2, BTBD2, C1orf115, CAMTA2, CANT1, CAPNS1, CAST, CD81, CDC42BPB, CENPB, CERS2, CES2, CFB, CHMP4B, CIC, CLPTM1, CLUH, COBL, CTDNEP1, CTDSP1, CTSZ, CUEDC1, CXCL16, CYP2J2,
CYP4F2, DAB2IP, DLST, DNAJB2, DNAJC5, DNM2, DYNLL2, EHBP1L1, EIF4G1, EPB41L3, EPHX1, ERF, ERGIC1, ESRRA, FAM120A, FAM168B, FBRS, FLII, FOSL2, FURIN, GAA, GABARAPL1, GAK, GBF1, GIT1,
GNA11, GNB1, GNB2, GPD1L, GPR107, GRAMD4, GRINA, GRN, GSK3A, HDLBP, HNRNPUL2, IL13RA1, ILRUN, INPPL1, INTS1, IQSEC1, ISY1-RAB43, ITPK1, KDM5C, KIAA2013, KIF13A, KIF1C, LAMP1, LASP1, LDHD,
LRP10, LSM14B, MAFK, MAN2B1, MAOB, MAP2K1, MAP4, MAP7D1, MAPKAPK2, MEF2D, MFN2, MGAT1, MGAT4B, MINK1, MLLT1, MYO9B, NACC2, NDST1, NEURL4, NFE2L1, NOP9, NUCB1, OGDH, OGFR, PACSIN2,
PC, PDXK, PHF2, PIP5K1C, PITPNM1, PLEKHM2, PLXNB2, PNPLA6, PPARD, PPP1R12C, PPP1R9B, PPP3R1, PRKACA, PRKCD, PTPA, PTPN23, RAB35, RAB5B, RAB5C, RAD23B, RALGDS, RAPGEF1, RARA, RXRA, SBF1,
SBNO2, SCAF1, SDF4, SEC16A, SELENOP, SH3BP5L, SIRPA, SLC12A7, SLC25A23, SLC36A1, SLC41A1, SLC66A2, SLC9A1, SMG5, SPTAN1, SREBF2, STK40, SUPT6H, SYNPO, SZRD1, TAOK2, TBC1D9B, TEF, TESK1, TGOLN2,
TLE5, TMBIM1, TMEM127, TMEM63B, TNIP1, TOM1, TOM1L2, TPCN1, TSPAN9, UPF1, USF2, USP19, VPS37C, WBP2, WDTC1, YWHAG, ZBTB47, ZDHHC5, ZDHHC7, ZER1, ZNF316, ZNF664, ZNF710, ZNF865, ZSWIM8
